nuclear RNA-directed RNA polymerase complex
Xenopus tropicalis, Gene Ontology annotations

A complex required for RNAi mediated heterochromatin assembly. In S. pombe this contains RNA-directed RNA polymerase, a putative helicase and a protein containing a pap25 associated domain.

Identifier: GO:0031380
Synonyms: RDRC
Parent terms: is a RNA-directed RNA polymerase complex; is a nuclear protein-containing complex
Aspect: cellular component
Evidence codes: IBA biological aspect of ancestor

Genes annotated directly (2):
- znfx1.2 (zinc finger, NFX1-type containing 1, gene 2): part of, IBA
- znfx1 (zinc finger NFX1-type containing 1): part of, IBA
